GO term: negative regulation of Notch signaling pathway
Species: Homo sapiens
Database: Gene Ontology annotations
Description: Any process that stops, prevents, or reduces the frequency, rate or extent of the Notch signaling pathway.
Identifier: GO:0045746
Synonyms: down regulation of Notch signaling pathway; down-regulation of Notch signaling pathway; downregulation of Notch signaling pathway; negative regulation of N signaling pathway; negative regulation of N signalling pathway; negative regulation of Notch signalling pathway
Parent terms: is a regulation of Notch signaling pathway; is a negative regulation of signal transduction
Regulates: negatively regulates Notch signaling pathway
Aspect: biological process
Evidence codes: IBA biological aspect of ancestor; IDA direct assay; IEA electronic annotation; IGI genetic interaction; IMP mutant phenotype; ISS sequence or structural similarity; TAS traceable author statement

Genes annotated directly (37):
- NEURL1 (neuralized E3 ubiquitin protein ligase 1): involved in, IDA PMID:20847082
- MMP14 (matrix metallopeptidase 14): involved in, ISS; IEA
- OVOL2 (ovo like zinc finger 2): involved in, IDA PMID:19700410
- LFNG (LFNG O-fucosylpeptide 3-beta-N-acetylglucosaminyltransferase): involved in, ISS; IEA
- WWP2 (WW domain containing E3 ubiquitin protein ligase 2): involved in, TAS
- BEND6 (BEN domain containing 6): involved in, IEA; IBA
- NRARP (NOTCH regulated ankyrin repeat protein): acts upstream of or within, IMP PMID:19154719 | involved in, IBA; IEA
- MAGEA1 (MAGE family member A1): involved in, IDA PMID:15316101
- YTHDF2 (YTH N6-methyladenosine RNA binding protein F2): involved in, ISS
- EGFL7 (EGF like domain multiple 7): acts upstream of or within, IMP PMID:20947685
- ZBTB7A (zinc finger and BTB domain containing 7A): involved in, ISS; IEA
- TCIM (transcriptional and immune response regulator): involved in, IDA PMID:25985737; IBA
- CBFA2T2 (CBFA2/RUNX1 partner transcriptional co-repressor 2): involved in, IEA
- MIR141 (microRNA 141): involved in, IGI with RNAcentral:URS0000192F9C_9606, JAG1 PMID:21224847
- ARRB1 (arrestin beta 1): involved in, IMP PMID:23886940; IBA; IEA
- MIR1224 (microRNA 1224): involved in, IDA (occurs in endothelial cell of umbilical vein) PMID:28717225
- CDK3 (cyclin dependent kinase 3): involved in, IDA PMID:25344755
- HIF1AN (hypoxia inducible factor 1 subunit alpha inhibitor): involved in, IDA PMID:18299578; IBA
- RITA1 (RBPJ interacting and tubulin associated 1): involved in, IDA PMID:21102556; IBA
- GATA2 (GATA binding protein 2): acts upstream of or within, IDA PMID:16672344
- DLL1 (delta like canonical Notch ligand 1): involved in, IBA
- CCNC (cyclin C): involved in, IDA PMID:25344755
- METTL3 (methyltransferase 3, N6-adenosine-methyltransferase complex catalytic subunit): involved in, ISS
- GDPD5 (glycerophosphodiester phosphodiesterase domain containing 5): involved in, IEA
- HEY2 (hes related family bHLH transcription factor with YRPW motif 2): involved in, ISS (part of negative regulation of smooth muscle cell differentiation); IEA
- CHAC1 (ChaC glutathione specific gamma-glutamylcyclotransferase 1): involved in, IMP PMID:22445366
- DLK1 (delta like non-canonical Notch ligand 1): involved in, IDA PMID:25093684; IBA; IEA
- ARRDC1 (arrestin domain containing 1): involved in, IMP PMID:23886940
- MIR200C (microRNA 200c): involved in, IGI with RNAcentral:URS000003E1A9_9606, JAG1 PMID:21224847
- KCTD1 (potassium channel tetramerization domain containing 1): involved in, IDA PMID:41086914
- DLL3 (delta like canonical Notch ligand 3): involved in, IBA
- HEY1 (hes related family bHLH transcription factor with YRPW motif 1): involved in, IDA (part of negative regulation of smooth muscle cell differentiation) PMID:18239137
- DLK2 (delta like non-canonical Notch ligand 2): involved in, IDA PMID:25093684; IEA
- TSPAN15 (tetraspanin 15): involved in, IDA PMID:30463011
- FBXW7 (F-box and WD repeat domain containing 7): involved in, ISS
- AKT1 (AKT serine/threonine kinase 1): involved in, TAS
- DLL4 (delta like canonical Notch ligand 4): involved in, ISS; IBA; IEA

Complexes and other annotated entities (2):
- Cyclin C-CDK3 complex: involved in, IDA PMID:25344755
- Hsa-Mir-147-v1_3p (mature (guide)): involved in, IDA (occurs in neural stem cell; has input NOTCH1; part of regulation of stem cell differentiation) PMID:29384235
